Set: hsa-miR-542-3p
Species: Homo sapiens
Database: Harmonizome dataset TargetScan Predicted Nonconserved microRNA Targets
Link: http://www.targetscan.org/cgi-bin/targetscan/vert_70/targetscan.cgi?mirg=hsa-miR-542-3p
Set type: microRNA
Association: target gene-microRNA associations predicted using nonconserved miRNA seed sequences
Measurement: association by computational motif search

Genes (506):
CDC5L, TRNT1, CPAP, PLA2R1, PLEKHM3, RFX6, YPEL5, CST6, RPGRIP1L, DIS3, TPD52L1, UQCR11, TIFA, TMPPE, NPL, DNHD1, CYP2C9, DDX25, TUBGCP5, KLHL7, ZFP28, FBXO6, PDIA6, MAGI2, BNIP2,
NKX3-1, SLC6A16, GBE1, ANOS1, CDPF1, APLF, CREG1, TKTL1, SH3BP5, F11, SNTB2, LRRC2, AHR, ZXDA, C6orf132, ZNF676, MCMDC2, MYOCD, UFM1, ZNF813, ZFR2, CSF3, OR51E2, NUP35, SPATA6,
LRRK1, ZMYM6, TMEM65, FBXO45, PHF11, SLC30A6, IMP4, WDR20, CLEC2B, TCFL5, SNU13, PRDM15, PTGS2, TRIQK, RAD52, EBP, NRP2, COLGALT2, DHODH, SRP9, CCDC149, ERMP1, NUDT13, ZBTB18, XDH,
FLT3, TSHZ2, BMP8A, MRM2, HECW2, VPS9D1, FUT9, SAMD12, MFN2, NLRC5, PROM1, OXER1, PAPSS2, CREB3, ABCG2, SAMTOR, CACUL1, ZNF563, TRAPPC13, RPS28, ELAPOR2, UBA52, SFTPA2, EEF1AKMT1, MUC7,
P2RY13, CHST7, RAB27B, GDPD4, AQR, FIGN, CCDC77, HYCC2, KRABD4, TAX1BP1, TLR7, KRT35, LIX1, CLEC5A, WDR33, ARFGEF1, ADAMTSL5, UVSSA, BIRC5, GSTZ1, SIM1, RBM4, CCDC43, HYAL1, TMEM35B,
ALKAL2, OTUB1, TMEM212, ARK2N, SLC5A9, PYGM, R3HDM2, EGFR, SMPDL3B, ST3GAL1, AP3M2, VWA3B, TEP1, LRTOMT, POU2AF1, RALBP1, LANCL1, SFTPA1, NPHP1, TCF12, ZMYND8, FANCI, CCDC127, PLXNA2, PPIF,
UBR2, FGF7, ATG4A, ZNF680, CASS4, IGFBP1, MPRIP, RPS23, COPS7A, SLC5A6, PRIM2, SCARA3, DYNC2LI1, MRPS18C, PPP2R2C, MAL2, TPM3, ZNF615, CBX1, TAF9B, ZSCAN22, ARL5B, ARSI, ZMYM3, RNF216,
TOR2A, PTER, HRG, IDH1, PPIL4, ANKRD27, FLYWCH1, TRIM49, H2BC18, SPATA12, GNAZ, GAS7, SH2D5, ARFGAP3, AFM, RNF114, TCF7L1, HDX, MDFI, FGF5, ARRDC5, ZFP1, HPSE2, ZNF319, NOX1,
TRIM49C, MS4A3, TRIM27, ANO6, MXRA5, EDA2R, ZCCHC17, ALDH3B2, VMAC, H1-7, C18orf54, ZNF136, MLLT6, ANKRD10, SCAI, LRRC41, NOTCH4, WDR45B, SERPINB8, COQ9, OTUD4, REV3L, U2SURP, PRADC1, ANKRD13A,
B3GNT5, RBSN, FIG4, ZNF225, UNKL, GNB5, FKBP1B, PDHA1, MUC15, MFF, TP63, SLC33A1, ZMAT5, PHF12, CMIP, PCNA, FAAP100, ANLN, PPM1D, KRTAP2-4, FANCA, F2RL3, ZDHHC15, PTPRCAP, MAP4,
AKAP10, MINPP1, HBS1L, EPB41L4B, GCSH, ADCY9, CLBA1, MFAP4, RFX4, DCUN1D1, CST5, ZBTB21, LRRN4CL, IFT22, PDE4C, ERBB4, PPT1, APRG1, INSYN2B, FLJ44635, ARHGAP5, NR4A1, PRSS12, RBM15B, GPX8,
NUP62, KCTD9, SMCO2, PPP1R2, TFEC, IL33, IFT57, PODN, RALGPS1, ZNF749, PHYHIP, ATE1, SNIP1, GPX6, GP5, LMAN2L, LECT2, PHETA2, KCNH1, SEMA3C, DEDD2, AJUBA, TNFSF14, CTBS, TRIP10,
MRO, TSFM, PTPRB, FBXL17, DOCK9, RALGAPB, HRNR, VIPR1, TRAPPC2, VCF2, DTNA, UFL1, YME1L1, ZSWIM5, DPM2, SLC7A11, PRSS50, CNOT8, ZNF510, LPCAT1, ZNF879, CMPK1, PLEKHO2, SYT2, ASB4,
NYNRIN, FGD4, UCK2, ST6GAL2, L3MBTL2, TMEM14A, ARG2, POGLUT1, IRF5, FABP3, GALNT10, SOHLH2, ABCA13, XRCC5, SUCLG2, C20orf202, MARK1, CLIP4, MAP7, BRK1, CAB39L, RAB13, CCDC169-SOHLH2, HGD, PWP2,
PDSS2, DSC3, DPH3, FERMT3, ITPR2, CDK2, TMPRSS11BNL, MICAL3, SYNJ2BP-COX16, LIPA, MUL1, ADORA2A, CYP26A1, LOC253044, TMBIM1, KIF3B, CNTD1, RIPK2, PLPBP, AFAP1L1, AMMECR1, NCR3LG1, COX16, THUMPD2, MX2,
FAM9A, ITIH2, LY75-CD302, CT55, GFRA1, IL1RAP, NUSAP1, RUBCN, CD302, OSGIN2, TMEM121B, SNX18, HMBOX1, GSDME, NAAA, ITPRIP, ELOF1, PLEKHA8, SLC4A4, CDK13, COPA, TTF1, RCN3, NUPR2, NAP1L1,
VASH2, SMCO1, SATL1, PHKA2, AP5M1, ZNF565, GLYCTK, APH1B, PHLDB1, RFTN1, ZNF189, SKA3, UBE3C, FKBP1A, KIAA0232, BEX1, RAB18, ARHGEF7, DDX47, ZNF746, NRIP3, MYO5C, SRCIN1, NHLRC3, KRT72,
PTGER3, VWA5A, AKR7A2, MBL2, PHYHIPL, TSC22D1, RAB38, RNF125, GNA12, HSBP1, CHM, ZBTB14, KRTAP6-3, TMIGD1, XKR5, LYSMD4, PHTF2, DDX17, TMED10, SMG7, C6orf89, SRF, INTS2, CCDC144NL, COX15,
ZNF518A, GPHA2, MYO19, EBI3, ALDH1A2, GIT2, NRG1, ITPRID1, PRRX1, IKBIP, YIPF6, PCDHAC1, PCDHAC2, GNGT2, SLC35D4, PCDHA12, PCDHA11, PCDHA10, KLK11, WWP2, SLC4A5, CLEC4C, ITGB1, PCDHA13, PLET1,
UBE2F, PCDHA9, PCDHA8, PCDHA5, PCDHA4, PCDHA7, PCDHA6, PCDHA1, PCDHA3, PCDHA2, TRAM1, NAMPT, SLC16A6, MMACHC, DNAJC6, FAM43B, ADAM9, REST, QSOX2, TNF, GTF2E1, KAZN, UBR7, SPRR1A, CCDC90B,
ERRFI1, PRPS2, RAC1, TMCO5A, ZNF346, ELF2
